Gene set: corpuscles of Stannius
Species: Danio rerio
Database: FishEnrichr library Anatomy GeneRIF
Set type: genes linked to the term through PubMed papers that mention both

Genes (10):
- tbx2b (T-box transcription factor 2b)
- sim1a (SIM bHLH transcription factor 1a)
- fgf23 (fibroblast growth factor 23)
- id2a (inhibitor of DNA binding 2a)
- stc1l (stanniocalcin 1, like)
- fhl1b (four and a half LIM domains 1b)
- mst1 (macrophage stimulating 1)
- tbx2a (T-box transcription factor 2a)
- casr (calcium sensing receptor)
- stc1 (stanniocalcin 1)
